# 4-amino-4-deoxychorismate lyase activity

Organism: Pseudomonas aeruginosa PAO1
Source: Gene Ontology annotations
Aspect: molecular function
Evidence codes: IBA biological aspect of ancestor; IEA electronic annotation

Catalysis of the reaction: 4-amino-4-deoxychorismate = 4-aminobenzoate + H+ + pyruvate.

Genes annotated directly (1):
- pabC (4-amino-4-deoxychorismate lyase): enables, IEA; IBA

Identifier: GO:0008696
Synonyms: aminodeoxychorismate lyase activity
Parent terms: is a oxo-acid-lyase activity
